# FAXC

Organism: Homo sapiens
Source: miEAA, NPInter mature

microRNAs (6):
hsa-miR-1297 hsa-miR-4465 hsa-miR-324-3p hsa-miR-15b-5p hsa-miR-26b-3p hsa-miR-26a-2-3p
